Organism: Rattus norvegicus
Source: Rat Genome Database disease ontology annotations
Evidence codes: ISO sequence orthology

Genes annotated directly (1):
- Ak2 (adenylate kinase 2): ISO from CTD; ISO from OMIM; ISO from ClinVar PMID:16199547; 1 more

Disease: reticular dysgenesis
A severe combined immunodeficiency that is the most severe form of SCID and has material basis in mutations in the gene encoding mitochondrial adenylate kinase 2. It is characterized by congenital agranulocytosis, lymphopenia, and lymphoid and thymic hypoplasia with absent cellular and humoral immunity functions.
Identifier: DOID:0060020
Synonyms: aleukocytosis; congenital aleukia; De Vaal disease; DeVaal disease; Hematopoietic Hypoplasia, Generalized; immunoerythromyeloid hypoplasia
Parent terms: is a autosomal recessive disease; is a leukopenia; is a severe combined immunodeficiency
